Transcription factor: ovo
Species: Drosophila melanogaster
Database: TFLink, small-scale evidence

Targets (5):
- m (miniature): electrophoretic mobility shift assay [REDfly]; PMID 20965965, 16933974
- orb (oo18 RNA-binding protein): DNase I footprinting,inferred by curator [ORegAnno,REDfly]; PMID 20965965, 26578589, 10637336; DNase I footprinting,inferred by curator [ORegAnno,REDfly]; PMID 20965965, 26578589, 10637336
- otu (ovarian tumor): DNase I footprinting,inferred by curator [ORegAnno,REDfly]; PMID 11290304, 20965965, 26578589
- ovo (ovo): DNase I footprinting,electrophoretic mobility shift assay,inferred by curator [ORegAnno,REDfly]; PMID 9634487, 26578589, 15371353, 20965965
- Sxl (Sex lethal): DNase I footprinting,inferred by curator [ORegAnno,REDfly]; PMID 20965965, 26578589, 10637336
